Curated Gene Ontology annotations of one organism
Evidence codes: EXP inferred from experiment; IDA direct assay; IMP mutant phenotype

N-glutamylanilide hydrolase activity (molecular function, GO:0102572)
- atdA2 (Gamma-glutamylanilide hydrolase): enables, EXP PMID:23893114

acid-ammonia (or amide) ligase activity (molecular function, GO:0016880)
- atdA1 (Gamma-glutamylanilide synthase): enables, IDA PMID:23893114

long-chain fatty aldehyde dehydrogenase (NAD+) activity (molecular function, GO:0050061)
- ald1 (Long-chain-aldehyde dehydrogenase): enables, IDA PMID:10919810

alkane catabolic process (biological process, GO:0043448)
- almA (Probable FAD-binding monooxygenase AlmA): involved in, IMP PMID:17400787

protein homotetramerization (biological process, GO:0051289)
- ald1: involved in, IDA PMID:10919810

Organism: Acinetobacter sp.
